# SEPT12

Organism: Homo sapiens
Source: Enrichr library BioPlex 2017
Set type: proteins that physically interact with the named protein or belong to its complex
Resource: http://bioplex.hms.harvard.edu/

Genes (11):
- CCT6B (chaperonin containing TCP1 subunit 6B)
- PDS5B (PDS5 cohesin associated factor B)
- SEPTIN10 (septin 10)
- SEPTIN11 (septin 11)
- SEPTIN2 (septin 2)
- SEPTIN3 (septin 3)
- SEPTIN4 (septin 4)
- SEPTIN5 (septin 5)
- SEPTIN6 (septin 6)
- SEPTIN7 (septin 7)
- SEPTIN8 (septin 8)
